# PMC2522278__F2

Organism: Homo sapiens
Source: Harmonizome dataset PFOCR Pathway Figure Associations 2023
Set type: pathway

Comparative Analysis of mRNA Targets for Human PUF-Family Proteins Suggests Extensive Interaction with the miRNA Regulatory System (Pathway Figure Optical Character Recognition, )

Genes (28):
EGF PAK2 ATF2 RALGDS TIAM2 SHC1 FGFR1 CDC42 RHOJ AXIN1 FLT1 EGFR GRB2 APC SIAH2 EFNB1 MAPK1 TCF4 RHOB JUN RHOF STAT1 ARAF GSK3A EXOC2
RAC1 MMP1 FZD4

Study: PMC2522278
Link: https://pfocr.wikipathways.org/figures/PMC2522278__F2.html
